Methadone Action Pathway
Rattus norvegicus, PathWhiz, Enrichment Map gene sets

Identifier: PW000414
Note: members projected from human orthologs

Genes (30):
Adra1a, Atp1a1, Atp1a2, Atp1a3, Atp1a4, Atp1b1, Atp1b2, Atp1b3, Cacna1a, Cacna2d2, Cacnb1, Chrna4, Chrnb2, Cyp2b2, Cyp2d4, Cyp3a9, Drd1, Fxyd2, Grin1, Grin2a, Htr1a, Kcnd2, Oprm1, Pcsk2, Pomc,
Scn10a, Scn1b, Slc6a2, Slc6a3, Slc6a4
